FOXD3 (forkhead box D3)
Homo sapiens, DoRothEA, low-confidence levels D and E

Confidence scale: A (highest, curated) to E (lowest, predicted from motifs or co-expression)

Confidence E, negative mode of regulation (2):
MITF ZNF175

Confidence E, positive mode of regulation (648):
TUBB4A SHPRH NCOA7 TOX SOX2 RARRES2 WSCD2 SFRP5 B3GAT1 DNAI2 SERPINB4 EXOSC10 ANK2 RHOV HOXB2 HYDIN BTBD8 OGN ILF3 RAPGEF4 KCNN3 DRP2 MAG TOE1 CAVIN3
PALM SELENOI CDH6 MBOAT7 FXYD6 CTXND1 EMILIN3 ABCA8 CASQ2 ECH1 DOC2A SLITRK5 CADM1 ARHGDIG RPL15 CACHD1 ZNF852 KLHL28 SCN4B PHF24 TMOD2 PCDH8 ADAMTS6 SMIM43 CAPN6
DNM1 SGTB LRRK2 PDZRN3 SULT1A1 ATP6V1G2 PTPN5 MATN2 GAL3ST1 GAP43 NRXN1 BPIFC ARHGEF28 ATP1B2 FSTL5 NUBPL INSL5 FXYD3 GPM6B CTNNA3 KRTAP15-1 PMEPA1 OR8J3 SERPINB3 NUDT7
CNTN1 CES3 RND3 MEIOSIN RDM1 SBSPON GAS7 STK32A DLX1 MB GAS2L3 ENTPD2 UBR4 LGI4 PTCH2 CDH2 PHYH PSMD7 CADM4 DPP6 ZNF705G REEP1 CES5A KIAA1671 TGFB2
S100B OLFML2A ARHGEF25 EXOC3L4 HCFC1R1 SORCS1 BRCA2 ST6GALNAC2 CHLSN IGSF11 SLC35F1 IST1 DLX5 COL16A1 ST6GALNAC5 PRRT2 CRMP1 CYP27C1 LTBP3 DGKB TMCC2 ACKR2 SPATA13 NCAM2 TTYH1
FGF14 C5AR2 EMP3 NGLY1 ASPA PDGFB CXXC5 TOPORS MMD2 MED24 ADAM21 ERBB3 NOP2 MFF ARHGAP15 C1QTNF2 PTPRA SYT11 GALR1 CAMK2A CELA3B PUM2 DCX MTM1 H2AZ2
TNNC1 TMEM43 CLDN1 PRDM1 RIMS1 LARGE2 KCNH8 CBLN4 NOTCH3 CDH19 PDE4C MINPP1 TMEM200C KIRREL3 MCM3 ZC3H7A LRAT VEGFD SORCS3 CXCL9 NLGN1 OR4L1 GFRA3 ERMARD ARHGAP25
GJC2 SCN11A EYA2 FOXS1 MEOX2 ZSCAN22 CMTM5 SYT14 SMR3B KIF13A NTM GRIK3 CHRM2 ALK ACTL9 SLC16A4 TMEM100 CYSLTR2 AFAP1L2 GPR37L1 FA2H POU3F1 CNOT10 SNRPC SMYD4
PCDH10 FRMD5 TPPP3 KIDINS220 NUCB2 ABCA10 KIF15 SELENOW ZNF263 MEGF10 ARSL ITIH3 NTNG1 IFNA1 CORO2B MMP17 FBXO17 LRRN4CL ANGPTL7 ANKDD1A CADM2 DAB1 RAB3IL1 TBC1D31 SEMA3B
KAAG1 KLHDC8A RLF UBE2D1 NLGN4X TAGLN3 SEMA6D FBXO42 LRRC4C TRMT44 COL9A3 OR10A7 TGFB1I1 ZFP36L1 TCF12 SLC11A2 GRIK5 ZNF536 ESCO2 ANKRD33 GALNT16 DDIT3 PHF11 DNAL1 VSTM1
KIF1A C10orf90 DOK6 ARHGAP17 NDE1 CAVIN1 AKR7L FEZ1 CYTH4 ART3 WNT6 ELFN2 GRIK2 LSMEM2 LRRTM1 GRID2 PAGE5 TANGO6 VPS4A DACH2 PPP6R3 GREB1L PHLDA3 RXRG PRKCE
HCLS1 EHMT2 PPP2R2B TNFRSF12A OTUD3 KCNMB4 ABCC11 GPRASP3 NIM1K SH3BGR SENP1 PDGFRL PRKX SEMA5B PMP2 FAM181B RET RFLNA SCAMP2 KIF19 RGS11 SPEG PPM1L SGCE HEPACAM
HK3 DNM1L SGCG SIAE SRCIN1 CSPG4 HSPA12A KDM4B TMEM132B SYNPO2L SEPHS2 PHACTR4 PDE11A LCAT BRME1 MAL CNTN2 LMX1B TSPAN11 GOLGA6L6 TENM2 KIF17 CNR2 B4GALNT1 PRDM16
MATN4 PLCD4 TSPO TTYH2 IL17RD DAGLB PSD2 KIAA0930 ATP2A1 CDH15 SPMIP5 LCA5L ZNF461 PEX14 OSBPL9 SLITRK6 CASKIN1 KIF24 COL28A1 STEAP1B B3GALT5 VCX3B MAB21L1 SSC5D SORCS2
GRSF1 SNCA KIAA0586 ADA2 PGCKA1 FCHO1 AGBL2 GCGR LTBP4 UBA2 SLC5A7 GLI4 CSDC2 OR4P4 MAP6 TMC2 CFAP57 SLIT3 SLC22A17 BCHE NCAM1 SLC25A45 VCX2 SOX8 SLC2A14
PTPRR TACC1 BTN1A1 POLR2F LSM12 KIF5A ITGB8 CASP14 PRPF31 SF3A3 GRB14 ODAD1 NPY ZNF12 BHLHE22 NKX6-2 DIPK1C LDB2 SCN7A COL21A1 NRXN2 SPTLC3 FXYD1 VARS2 CFD
DEFB104A F2RL2 LRP3 PRKACG PCBP2 DCLK3 NAALAD2 MANSC4 UBE2V1 LGI1 SLC39A8 GIP ASTN2 SMIM5 TMEM255A CNP PCBP3 KCNK5 PABPC3 OR5M10 TNFSF12 C19orf47 PPP2R2A PRR13 MEF2C
BMP8B METRN PMP22 CFAP90 ARHGAP39 PDZD4 C1QTNF7 CADM3 DLEC1 PLEKHB1 UNC45B SLC25A15 HSPB3 TUBB2B ZNF570 TJP2 NAALADL1 PRPH NGFR EFS CYFIP2 IGSF1 TMEM71 KCTD4 ARFGEF2
ATP6V0E2 ETV1 IL34 FGD4 NLGN3 COL4A6 RHEBL1 PSME4 XKR4 RASGEF1C EFEMP2 MFAP3L ZNF621 AARSD1 ACHE FGFBP2 CSPG5 REEP2 OR6C2 ZNF541 BTNL9 TAC1 NRXN3 CDH7 MAPK8IP1
RUSC1 PI16 SORBS2 PDIA2 IL5 PRAMEF13 SCN9A GLMP THBS4 FAM193A LMTK1 COL20A1 TLE3 CRIP2 CHL1 CUEDC1 NDRG1 CERS1 PLAC9 DHTKD1 NAT14 SHC4 SKA3 GOLGA6L1 TRPV3
FAM114A1 GALE PYGL IL10RB MARVELD1 KIT LRRTM4 PCBP4 RAD17 BCAS1 TTLL5 RPS11 GFRA1 CERCAM FUT5 PDE1A NKAIN2 ESR1 FAM135B SH3TC2 FOXO1 TRIM22 TCEAL7 PTPRZ1 BCAS3
INSC GPR161 NKD1 TFAP2A DRG2 ZNF428 CHADL IL18 TET2 B4GALNT4 ADGRB3 JAM2 FAIM2 RHOJ ISLR2 GLI1 UBAP2 ENDOU EIF4G3 DSG4 SPP1 RELN DHH MPZ ADAMTSL2
ERMN BRINP1 PRIMA1 GPER1 ZNF705A ITGB4 ADAM33 PCDHB6 MT3 ENPP6 GNG2 SGF29 KIAA1755 COL9A1 SCG3 KCTD1 CDH9 MIB1 SPARC BMERB1 OR4D1 CENPC AK5 ARVCF EPB41L2
C12orf56 WFIKKN2 ZFAND4 CHST9 MDM4 REM1 DOCK4 PRRT1 KCNH2 ABCA5 ISY1 OTX2 ACE CLDN19 HSH2D NKAIN4 USP31 DLX6 POU3F2 NME1 AOPEP PCSK2 NRN1 L1CAM KANK4
DCAF13 SGSM1 PLXNB3 XRN1 VWA1 GFRA2 DACH1 SLITRK2 BEND7 LGALS1 FAM107A MYOT NSD1 TCP11L1 RARB NCMAP MYH14 ABCG4 NHLH2 OR1E1 API5 GOLGA6L22 EPHA5 HAND2 VCX3A
ALDH1A1 PKNOX2 ALG6 ADAP1 PLP1 KCNA5 CTNNA2 DAND5 SSTR1 NME1-NME2 TBC1D1 SLC25A5 TENM3 ARHGAP6 TMEFF2 KCNK12 SHISA4 NAGPA ZAR1L C1S FLRT1 TLL2 MYH11
